Relations of Homo sapiens CDH5 in MSigDB transcription factor motif sets, through Pathway Commons

CDH5 has its expression controlled by ELF1; ETS2; FOXO4; JUN; LEF1; LMO2; MSX1; MYOG; TCF3.